Kinase: MARK2 (microtubule affinity regulating kinase 2)
Organism: Homo sapiens
Source: KEA3, mentha library
Content: binding partners from mentha

Interacting proteins (102):
MTCL1, NUAK2, HDAC7, WDR46, MARK1, CEP89, CERT1, ARHGEF2, TADA2A, TMCC2, SMURF1, PPP2R5E, FBXL16, PRKCI, USP21, CDH19, NUP42, CAV3, RSF1, MANSC1, DCTN1, PRKAA1, CLASP1, SIX2, CAPZA1,
NEDD4, GAB2, PMPCA, VCP, PDCD7, TAOK1, RNF41, HERC2, CAMK1, YWHAG, NRROS, CDH1, FRYL, MARK4, RAB11FIP2, PHLPP1, DTNA, YWHAQ, KIF13B, PTBP3, AP2M1, CCDC82, YWHAZ, BRD8, PKM,
PKD1, MAP3K3, CDC5L, PARD6G, FUCA1, NEDD4L, CEP85L, SQSTM1, PPP2R1A, YWHAE, SNTB2, DMD, YWHAB, PTPA, DLG5, STK11, RHOA, CAMSAP2, PRKD1, CDK15, CLASP2, GAB1, MAPT, BAIAP2, CAPZB,
CBY1, PINK1, MARK2, LAMP1, PARD3, NTRK1, TMEM17, CCDC8, UTP18, HNRNPA1, CDKN1A, PARD6A, NAP1L5, SFN, GPRASP1, AURKB, KIF5B, PRKCE, YWHAH, CAPZA2, MTCL2, AKT1, MARK3, PRDX3, UTRN,
CEP57, PTPRD
